Organism: Homo sapiens
Source: Harmonizome dataset PFOCR Pathway Figure Associations 2024
Set type: pathway
Association: protein-pathway associations extracted from figures in published literature
Measurement: association by literature curation

Genes (10):
SMAD2, SMAD4, STAT1, SMAD3, SMAD7, JAK1, RHOA, EGF, IFNG, TGFBR1

Gene list: PMC2674225__F2
Repression of TGFB-RII and abrogated signaling through the Smad pathway (Pathway Figure Optical Character Recognition, )
Study: PMC2674225
Link: https://pfocr.wikipathways.org/figures/PMC2674225__F2.html
